Foveal Hypoplasia
Homo sapiens, PanelApp Australia gene panels (green: diagnostic grade; amber: borderline; red: low evidence)

This panel contains genes that cause isolated foveal hypoplasia without other ocular disorders, such as aniridia, microphthalmia, albinism, or achromatopsia. Consider using the Anophthalmia_Microphthalmia_Coloboma, Ocular and Oculocutaneous Albinism, Achromatopsia panels and the broader Retinal Disorders superpanel when ophthalmological findings are not specific for this sub-group of disorders, particularly in individuals early in the diagnostic trajectory or where additional features are present.

Parent terms: is a Ophthalmological disorders

Genes on the panel (2):
- PAX6 (paired box 6): green, (monoallelic; Foveal hypoplasia 1 MIM#136520)
- SLC38A8 (solute carrier family 38 member 8): green, (biallelic; Foveal hypoplasia 2, with or without optic nerve misrouting and/or anterior segment dysgenesis OMIM:609218; foveal hypoplasia - optic nerve decussation defect -) PMID:24045842 PMID:24290379
